# resistance to chemicals: decreased (atenolol)

Organism: Saccharomyces cerevisiae S288C
Source: Saccharomyces Genome Database phenotype annotations

Genes whose perturbation gives this phenotype (5):
- GCD6 (translation initiation factor eIF2B catalytic subunit epsilon): null, heterozygous diploid, systematic mutation set PMID:14718172
- NAB3 (Nab3p): null, heterozygous diploid, systematic mutation set PMID:14718172
- POP3 (Pop3p): null, heterozygous diploid, systematic mutation set PMID:14718172
- RIT1 (tRNA A64-2'-O-ribosylphosphate transferase): null, heterozygous diploid, systematic mutation set PMID:14718172
- TRK1 (Trk1p): null, heterozygous diploid, systematic mutation set PMID:14718172

Parent terms: is a resistance to chemicals: decreased
